mushroom body beta lobe posterior layer
Drosophila melanogaster, Alliance of Genome Resources curated wild-type expression

Posterior-most layer of the mushroom body beta lobe.

Identifier: FBbt:00100261
Synonyms: beta accessory calyx layer; beta-p; betap; mushroom body beta lobe posterior stratum
Parent terms: is a mushroom body beta lobe layer

Genes expressed here (5):
- ey (eyeless): (adult stage, in situ reporter) PMID:18395827
- Mef2 (Myocyte enhancer factor 2): (adult stage, in situ reporter) PMID:18395827; (adult stage, in situ reporter) PMID:19140035
- neur (neuralized): (adult stage, in situ reporter) PMID:18395827
- scb (scab): (adult stage, in situ reporter) PMID:18395827
- Tab2 (TAK1-associated binding protein 2): (adult stage, in situ reporter) PMID:19140035; (adult stage, in situ reporter) PMID:18395827
